phosphatase activity
Gallus gallus, Gene Ontology annotations

Catalysis of the hydrolysis of a phosphoric monoester, releasing a phosphate.

Identifier: GO:0016791
Synonyms: phosphoric monoester hydrolase activity
Parent terms: is a phosphoric ester hydrolase activity
Child terms with annotated genes: sn-glycerol 1-phosphatase activity (1); acid phosphatase activity (5); alkaline phosphatase activity (3); polynucleotide 5'-phosphatase activity (2); phosphoprotein phosphatase activity (150); nucleotidase activity (13); phosphatidylglycerophosphatase activity (1); phosphoglycolate phosphatase activity (2); NADP phosphatase activity (1); carbohydrate phosphatase activity (11); pyridoxal phosphatase activity (2); bisphosphoglycerate 3-phosphatase activity (1); L-phosphoserine phosphatase activity (1); lipid phosphatase activity (14); sn-glycerol 3-phosphatase activity (1); acireductone synthase activity (1); N-acylneuraminate-9-phosphatase activity (1); lysophosphatidic acid phosphatase activity (3); phosphocholine phosphatase activity (2); phosphoethanolamine phosphatase activity (2); inositol phosphate phosphatase activity (17); phosphatidylinositol phosphate phosphatase activity (29); 3',5'-nucleotide bisphosphate phosphatase activity (1); NADPH phosphatase activity (1); fructose-1-phosphatase activity (1); RNA 2',3'-cyclic phosphatase activity (1); RNA 2'-phosphatase activity (1); pseudouridine 5'-phosphatase activity (1)
Aspect: molecular function
Evidence codes: IBA biological aspect of ancestor; IEA electronic annotation; ISS sequence or structural similarity

Genes annotated directly (5):
- CCDC170 (coiled-coil domain containing 170): enables, IBA; IEA
- DUSP4 (dual specificity phosphatase 4): enables, IEA; ISS
- HDHD2 (haloacid dehalogenase like hydrolase domain containing 2): enables, IEA; IBA
- LHPP (phospholysine phosphohistidine inorganic pyrophosphate phosphatase): enables, IEA; IBA
- PTPRJ (protein tyrosine phosphatase, receptor type J): enables, ISS

Genes annotated directly: enables, IEA (55):
- DUSP8 (dual specificity phosphatase 8)
- SYNJ1 (synaptojanin 1)
- CTDSPL2 (CTD small phosphatase like 2)
- DUSP26 (dual specificity phosphatase 26)
- SACM1L (SAC1 like phosphatidylinositide phosphatase)
- PHOSPHO1 (phosphoethanolamine/phosphocholine phosphatase)
- MINPP1 (multiple inositol-polyphosphate phosphatase 1)
- PHOSPHO2 (phosphatase, orphan 2)
- THNSL2 (threonine synthase like 2)
- INPP5K (inositol polyphosphate-5-phosphatase K)
- INPP5B (inositol polyphosphate-5-phosphatase B)
- PPP1CA (protein phosphatase 1 catalytic subunit alpha)
- DUSP10 (dual specificity phosphatase 10)
- SSH3 (slingshot protein phosphatase 3)
- DUSP29 (dual specificity phosphatase 29)
- CTDSP1 (CTD small phosphatase 1)
- PTP4A1 (protein tyrosine phosphatase type IVA, member 1)
- INPPL1A (inositol polyphosphate phosphatase like 1A)
- SSH2 (slingshot protein phosphatase 2)
- EPHX2 (epoxide hydrolase 2)
- DUSP16 (dual specificity phosphatase 16)
- SSH1 (slingshot homolog 1 (Drosophila))
- PRUNE1 (prune exopolyphosphatase 1)
- ALPIL (alkaline phosphatase, intestinal like)
- INPP5E (inositol polyphosphate-5-phosphatase E)
- DUSP15 (dual specificity phosphatase 15)
- PUDP (pseudouridine 5'-phosphatase)
- INPP5F (inositol polyphosphate-5-phosphatase F)
- ATP1A1 (ATPase Na+/K+ transporting subunit alpha 1)
- INPPL1B (inositol polyphosphate phosphatase like 1B)
- PTEN (phosphatase and tensin homolog)
- SYNJ2 (synaptojanin 2)
- DUSP5 (dual specificity phosphatase 5)
- CTDSPL (CTD small phosphatase like)
- INPP5J (inositol polyphosphate-5-phosphatase J)
- INPP4B (inositol polyphosphate-4-phosphatase type II B)
- DUSP12 (dual specificity phosphatase 12)
- FBP1 (fructose-bisphosphatase 1)
- INPP5D (inositol polyphosphate-5-phosphatase D)
- ENPP1 (ectonucleotide pyrophosphatase/phosphodiesterase 1)
- LOC100857573 (dual specificity protein phosphatase 13 isoform MDSP-like)
- PDXP (pyridoxal phosphatase)
- PTP4A2 (protein tyrosine phosphatase 4A2)
- OCRL (OCRL, inositol polyphosphate-5-phosphatase)
- PGP (phosphoglycolate phosphatase)
- FIG4 (FIG4 phosphoinositide 5-phosphatase)
- DUSP28 (dual specificity phosphatase 28)
- FBP2 (fructose-bisphosphatase 2)
- PPP1CC (protein phosphatase 1 catalytic subunit gamma)
- DUSP23 (dual specificity phosphatase 23)
- TPTE (transmembrane phosphatase with tensin homology)
- DUSP13 (dual specificity phosphatase 13)
- INPP5A (inositol polyphosphate-5-phosphatase A)
- ALPI (alkaline phosphatase, intestinal)
- ALPL (alkaline phosphatase, biomineralization associated)

Genes annotated directly: enables, IBA (5):
- NT5DC1 (5'-nucleotidase domain containing 1)
- NT5DC2 (5'-nucleotidase domain containing 2)
- NT5DC3 (5'-nucleotidase domain containing 3)
- PANK4 (pantothenate kinase 4)
- PTPDC1 (protein tyrosine phosphatase domain containing 1)

Further genes annotated to more specific terms (170):
A0A3Q2U207 A0A8V0YSP1 A0A8V0Z7J9 A0A8V0ZA37 A0A8V1A0T2 ACP1 ACP2 ACP5 ACPP ANGEL2 APTX BPNT1 CDC14A CDC14B CDC25A CDKN3 CPPED1 CTDP1 DNAJC6 DUSP1 DUSP11RC1I DUSP14 DUSP19 DUSP21 DUSP22
DUSP22AL DUSP27 DUSP3 DUSP6 DUSP7 ENOPH1 EPM2A EYA1 EYA2 EYA3 EYA4 FRMPD2 G6PC G6PC2 G6PC3 GAK HDDC2 HTT ILKAP IMPA1 IMPA2 IMPAD1 INPP1 INPP4A LCK
LOC100858919 LOC419429 LOC423731 LOC770392 LPIN1 LPIN2 MTM1 MTMR1 MTMR14 MTMR2 MTMR3 MTMR4 MTMR6 MTMR7 MTMR8 NANP NOCT NT5C1A NT5C1B NT5C2 NT5C3A NT5C3B NT5DC4 NT5E NT5M
PALD1 PDP1 PDP2 PFKFB1 PFKFB2 PFKFB3 PGAM5 PHLPP1 PHLPP2 PHPT1 PHPT1L PIP4P1 PLPP1 PLPP2 PLPP3 PLPP4 PLPP5 PLPPR1 PLPPR3 PLPPR4 PLPPR5 PP2D1 PPA1 PPA2 PPEF1
PPEF2 PPM1A PPM1B PPM1D PPM1E PPM1F PPM1G PPM1H PPM1J PPM1K PPM1L PPM1M PPP1CB PPP2CA PPP2CB PPP3CA PPP3CB PPP3R1 PPP6C PPTC7 PSPH PTP4A3 PTPA PTPMT1 PTPN1
PTPN11 PTPN12 PTPN13 PTPN14 PTPN2 PTPN21 PTPN22 PTPN23 PTPN3 PTPN4 PTPN5 PTPN6 PTPN7 PTPN9 PTPRA PTPRB PTPRC PTPRD PTPRE PTPRF PTPRG PTPRK PTPRM PTPRN PTPRO
PTPRQ PTPRR PTPRS PTPRT PTPRU PTPRVP PTPRZ1 Q91348 RNGTT RPAP2 SGPP2 SSU72 STAMBP TAB1 TIGAR TMEM55A TNS2 TNS3 UBASH3B UBLCP1
